# acyl-CoA hydrolase activity (GO:0047617)

Organism: Caenorhabditis elegans
Source: WormEnrichr library Coexpression Predicted GO Molecular Function 2018
Set type: genes predicted for the term from their co-expression with genes already linked to it

Genes (120):
abhd-3.1, acdh-10, acl-12, acl-7, acox-1.1, acox-1.6, acox-3, ads-1, alh-12, alh-4, alh-5, anmt-2, apy-1, asg-2, atf-4, B0228.7, B0395.3, best-14, C17C3.1, C26B9.5, C46G7.1, cah-4, cdf-2, ceeh-1, ceeh-2,
cest-12, cest-26, cex-2, cgt-1, cpt-2, cpt-5, cpz-2, cri-2, ctl-1, ctl-2, ctsa-2, cyp-33C7, cyp-34A9, D2021.4, D2063.1, daf-22, dhrs-4, dhs-21, dhs-3, ech-8, endu-1, eppl-1, exc-15, F09E5.3, F25E2.3,
F35F10.1, F49E12.10, F56F10.1, fat-5, fat-6, ftn-1, ftn-2, fut-1, gba-1, gcp-2.1, gob-1, got-1.2, gpa-12, gpa-17, gpdh-2, gst-10, gst-36, gst-42, gstk-1, hizr-1, hmit-1.3, hpd-1, inx-15, jun-1, K05B2.4,
K07E3.4, klo-1, kmo-1, mak-1, maoc-1, mecr-2, mxl-3, nhr-8, nlp-40, odc-1, paf-2, pcp-1, pgp-3, pnp-1, prx-5, prx-6, pyk-2, qdpr-1, R07E3.1, R09F10.1, R11F4.1, sek-4, sgk-1, srp-6, sulp-8,
swt-1, T20B3.1, tps-2, ugt-13, ugt-2, ugt-21, ugt-41, ugt-5, ugt-51, ugt-58, ugt-9, vem-1, W02B12.1, Y105C5A.24, Y32F6B.1, Y4C6B.2, Y87G2A.2, zipt-2.1, ZK550.6, zmp-3
